Drug abuse
Homo sapiens, Enrichr library DisGeNET

Set type: genes associated with a disease
Resource: https://www.disgenet.org

Genes (228):
ABCC4, ABHD5, ABLIM1, ACKR3, ADARB2, ADCYAP1, ADH1B, ADH1C, ADRA1A, ADRA2B, AFF3, AGBL4, AGRP, AKAP7, AKT1, ALB, ANO4, APPL2, ATP1B1, BAG3, BCAR3, BCHE, BDNF, BMP1, BPIFA2,
BRS3, C19orf18, C5orf63, CADPS2, CALM1, CALM2, CALM3, CARTPT, CCAR1, CCDC91, CCND1, CCR5, CD274, CD46, CDCP1, CDH13, CDK5, CDS1, CERS6, CFTR, CHCHD3, CHD1L, CHRM2, CHRNA4, CHRNA5,
CLOCK, CNR1, CNR2, COLEC12, COMT, CREB1, CREBBP, CRH, CRHR1, CRHR2, CSMD1, CSMD3, CSRNP3, CSRP3, CTNNA3, CXCL14, CXCR4, CXCR6, CYP2A6, CYP2B6, CYP2C18, CYP2C19, CYP2C9, CYP2D6, DDX1,
DNAH8, DOCK1, DRD1, DRD2, DRD3, DRD4, DSCAM, EDNRA, EHHADH, EIPR1, ENO1, EPO, ETV6, FAAH, FAM184A, FAM184B, FARP1, FHIT, FHOD3, FKBP15, FKBP5, FMO3, FOSB, FRMD4A, GABPA,
GABRA1, GABRG2, GAL, GBA3, GDNF, GHSR, GLP1R, GPR42, GRIA4, GRIK2, GRM5, GRM7, GSTM1, GSTP1, GTS, HCRT, HSD11B2, HSP90B2P, HSPA12A, HTR1B, HTR2A, HTR2C, HYCC1, IGF1, IL16,
IL6, INSR, INTS8, KEAP1, KITLG, KLF12, LDLRAD3, LEP, LGALS1, LIMCH1, LPAR2, LRMDA, MACROD2, MAOA, MKNK1, MORN4, MPC1, MPP7, MSRA, MYO5C, MYO6, NDRG1, NFE2L2, NME7, NPY,
NQO1, NQO2, NR3C1, NRCAM, NRXN3, NTS, OPRD1, OPRK1, OPRM1, OR51E1, OXTR, PACS1, PARP9, PARVA, PATJ, PBX1, PCDH15, PDE1C, PDYN, PGPEP1, PIWIL1, PLA2R1, PLG, PMAIP1, POLR1D,
POMC, PPP1R1B, PRCP, PRKCE, PRKCH, PRPF4, QSOX1, RAD51B, RASGRF2, RHBDD3, RTL6, SAMD4A, SAT1, SEMA6D, SLC10A2, SLC17A8, SLC18A2, SLC22A3, SLC2A13, SLC45A2, SLC6A3, SLC6A4, SLK, SMARCA1, SMS,
SPACA9, SPG21, SPMIP5, SSTR4, STAT5A, SYNE1, TAAR1, TAT, TCF21, TENM2, TH, THSD4, TIAM2, TMPRSS7, TNF, TP53, TPH2, TTC21B, VKORC1, WAS, WDR11, XKR4, XPO6, XYLT1, ZNF366,
ZNF385D, ZNF606, ZNF804A
